Organism: Danio rerio
Source: Alliance of Genome Resources disease annotations
Evidence codes: IEA electronic annotation

Associated genes (1):
- tgfb2 (transforming growth factor, beta 2): implicated via orthology, IEA based on TGFB2 (Hsa)

Disease: Loeys-Dietz syndrome 4
A Loeys-Dietz syndrome that has material basis in heterozygous mutation in the TGFB2 gene on chromosome 1q41.
Identifier: DOID:0070233
Synonyms: Aneurysm, aortic and cerebral, with arterial tortuosity and skeletal manifestations; LDS4
Parent terms: is a Loeys-Dietz syndrome
